anal slit
Drosophila melanogaster, FlyBase phenotype annotations (phenotypic class, or the anatomical structure affected)

External opening of the anus.

Identifier: FBbt:00001895
Parent terms: is a anatomical space; part of embryonic/larval anus

Genes whose perturbation gives this phenotype (2):
- amd (alpha methyl dopa-resistant): amd<1> PMID:7729591; amd<40> PMID:7729591; amd<37> PMID:7729591; 2 more
- sim (single-minded): sim<2> PMID:12221007; sim<J1-47> (heat sensitive) PMID:12221007
